Set: PMC7779440 F3
Species: Homo sapiens
Database: Enrichr library PFOCR Pathways 2023
Study: PMC7779440
Set type: genes read from a pathway figure of a published paper
Resource: https://pfocr.wikipathways.org/

Genes (16):
AKP3 ALPI ALPL C2 CASP3 FADD ITCH JUN LIF MLKL MME MMP14 NEB NLK SELE TNF
